Organism: Xenopus tropicalis
Source: Gene Ontology annotations
Aspect: molecular function
Evidence codes: IBA biological aspect of ancestor; IEA electronic annotation

Genes annotated directly (1):
- fasn: enables, IEA; IBA

GO term: fatty acid synthase activity
Catalysis of the reaction: acetyl-CoA + n malonyl-CoA + 2n NADPH + 2n H+ = long-chain fatty acid + n+1 CoA + n CO2 + 2n NADP+.
Identifier: GO:0004312
Synonyms: fatty-acid synthase activity
Parent terms: is a acyltransferase activity, transferring groups other than amino-acyl groups
